Organism: Caenorhabditis elegans
Source: Alliance of Genome Resources curated wild-type expression

Genes expressed here (1):
- lin-29 (C2H2-type domain-containing protein;Zinc finger transcription factor lin-29): (Nematoda Life Stage, immunohistochemistry) PMID:9986728

Structure: B.arpapa
post-embryonic cell of pedigree B.arpapa
Identifier: WBbt:0007071
Parent terms: is a post-embryonic cell
